Gene list: LINC00161
Species: Homo sapiens
Database: Enrichr library lncHUB lncRNA Co-Expression
Set type: genes whose expression correlates most with the named gene across public RNA-seq samples
Resource: https://amp.pharm.mssm.edu/lnchub/

Genes (100):
CDYL2 OR51C1 ADPRM STEAP2 TESK2 SLC4A4 POTEG TMPRSS2 SLC45A3 DEFB121 FAAH SMS DMXL1 SORD ZNF350 ABCC4 ZNF761 OR51A7 OR11H12 USP9Y STEAP1 SPDEF MESP1 SEC11C CFAP69
CREB3L4 PCNX4 OR11H1 ADRB1 ACACA ZNF613 TBL1Y KIAA1210 PRAC2 ARHGAP6 NWD1 MTREX FOLH1 EPHA6 CPNE4 OR2A2 ZNF649 TUT7 PBOV1 TGM4 LMAN1L HOMER2 TRIM36 SLC30A4 ZNF532
TRPM4 SLC15A2 PDE9A OR52I2 CHRM1 RCAN3 POTEM RDH11 ZBTB20 RWDD2A MIA3 DHRS7 PNPLA7 CWH43 FOXA1 OR51S1 KLK4 RAB3B CAB39L TRPV6 TXNDC16 PPP3CA NEDD4L PABPC1L2A NAALADL2
MALT1 TTC6 ACP3 PM20D2 OR51F2 KLK3 CPLX3 GOLGB1 POTEH HOXB13 PRR16 ELK4 NKX3-1 CAMKK2 PABPC1L2B GABRG3 NDRG3 TRPM8 HOXA13 CDK19 PRSS48 GLO1 PLPP1 PGM3 OR51T1
